Duodenal atresia
Homo sapiens, Enrichr library Rare Diseases AutoRIF Gene Lists

Set type: genes associated with a disease
Resource: https://amp.pharm.mssm.edu/geneshot/

Genes (55):
PDX1 FOXF1 CRP SHH NARS1 GAN STRA6 PHB1 ABO PHOX2B FGF10 DOLK ICAM1 MAL IRF8 ACD INTU MARS1 BCR SIX2 RFX6 TAT ACACA NUCLEOLIN CEACAM5
PLAGL1 MYCN CTC1 FGFR2 TEF PTER MUC6 ACTA2 NKX3-2 PAM POMC REN SMS BMP4 CDX2 HNF1B AFP ITGA6 SPINK1 POLE BAX LHX1 KIT MUC5AC UST
EDA COL5A1 GAL MUC2 MYC
